Phenotype: Diaphyseal undertubulation
Species: Homo sapiens
Database: Human Phenotype Ontology gene annotations
Description: Tubulation refers to the size and shape of tubular bones. In children and adolescents, the modeling process regulates normal bone growth. Final shaft (tube) diameter depends on appositional bone growth and the equilibrium between periosteal and endosteal bone resorption and formation. Undertubulation refers to a broad, widened form of the shafts (diaphyses) of long bones.
Identifier: HP:0005019
Synonyms: Diaphyseal widening; Thickening of shaft or central part of long bones; Undertubulated long bones; Undertubulation of diaphyses
Parent terms: is a Abnormal diaphysis morphology

Genes with this phenotype in their diseases (17):
- ERI1 (exoribonuclease 1): spondyloepimetaphyseal dysplasia, Guo-Campeau type (OMIM:620663, 1/1)
- GUSB (glucuronidase beta): Mucopolysaccharidosis type 7 (ORPHA:584, very frequent)
- IDUA (alpha-L-iduronidase): Hurler syndrome (OMIM:607014)
- INPPL1 (inositol polyphosphate phosphatase like 1): Schneckenbecken dysplasia (ORPHA:3144, occasional)
- LBR (lamin B receptor): Greenberg dysplasia (OMIM:215140)
- LIFR (LIF receptor subunit alpha): Stüve-Wiedemann syndrome 1 (OMIM:601559, 14/14)
- LRP4 (LDL receptor related protein 4): Sclerosteosis (ORPHA:3152, very frequent)
- LRP5 (LDL receptor related protein 5): Endosteal hyperostosis, Worth type (ORPHA:2790, very frequent); Hyperostosis corticalis generalisata (ORPHA:3416, very frequent)
- PPIB (peptidylprolyl isomerase B): osteogenesis imperfecta type 9 (OMIM:259440, 2/2)
- PTDSS1 (phosphatidylserine synthase 1): Lenz-Majewski hyperostotic dwarfism (OMIM:151050, 4/5)
- RBSN (rabenosyn, RAB effector): Kariminejad neurodevelopmental syndrome (OMIM:620937, 1/1)
- RMRP (RNA component of mitochondrial RNA processing endoribonuclease): Cartilage-hair hypoplasia (ORPHA:175, very frequent)
- SHOX (SHOX homeobox): Léri-Weill dyschondrosteosis (ORPHA:240, very frequent)
- SLC35D1 (solute carrier family 35 member D1): Schneckenbecken dysplasia (ORPHA:3144, occasional)
- SOST (sclerostin): Sclerosteosis (ORPHA:3152, very frequent); Hyperostosis corticalis generalisata (ORPHA:3416, very frequent); Craniodiaphyseal dysplasia (ORPHA:1513, very frequent)
- SP7 (Sp7 transcription factor): Craniodiaphyseal dysplasia (ORPHA:1513, very frequent)
- TBXAS1 (thromboxane A synthase 1): ghosal hematodiaphyseal dysplasia (OMIM:231095, 11/11); Ghosal hematodiaphyseal dysplasia (ORPHA:1802, very frequent)
